Organism: Homo sapiens
Source: Harmonizome dataset GAD Gene-Disease Associations
Set type: disease
Association: gene-disease associations curated from genetic association studies
Measurement: genetic association by data aggregation from genome-wide association and other genetic association studies

Genes (9):
- CXCL8 (C-X-C motif chemokine ligand 8)
- IL6 (interleukin 6)
- IL1RN (interleukin 1 receptor antagonist)
- GSTP1 (glutathione S-transferase pi 1)
- IL1B (interleukin 1 beta)
- TP53 (tumor protein p53)
- IL10 (interleukin 10)
- ALDH2 (aldehyde dehydrogenase 2 family member)
- TNF (tumor necrosis factor)

Gene list: gastritis, atrophic; helicobacter infections; metaplasia; peptic ulcer
disease cluster belonging to disease group infection (Genetic Association Database)
